# palmoplantar keratoderma-deafness syndrome

Organism: Xenopus laevis
Source: Alliance of Genome Resources disease annotations
Evidence codes: IEA electronic annotation

A syndrome characterized by sensorineural hearing loss and progressive hyperkeratosis of the palms and soles that has material basis in heterozygous mutation in the GJB2 gene on chromosome 13q12.11.

Associated genes (2):
- gjb2.L (gap junction protein beta 2 L homeolog): implicated via orthology, IEA based on GJB2 (Hsa)
- gjb2.S (gap junction protein beta 2 S homeolog): implicated via orthology, IEA based on GJB2 (Hsa)

Identifier: DOID:0111505
Synonyms: diffuse palmoplantar keratoderma with deafness; focal palmoplantar keratoderma with sensorineural deafness; hereditary palmoplantar keratoderma with deafness; Palmoplantar Hyperkeratosis-Deafness Syndrome; Palmoplantar Hyperkeratosis-Hearing Loss Syndrome; palmoplantar keratoderma and sensorineural deafness
Parent terms: is a autosomal dominant disease; is a sensorineural hearing loss; is a syndrome; is a palmoplantar keratosis
